# PMC5702611-41467 2017 1954 MOESM10 ESM.xlsx-miR25 Vs Ctrl down-Gene Symbol

Organism: Homo sapiens
Source: Enrichr library Rummagene signatures
Set type: gene sets mined from supplementary tables of open-access papers
Resource: https://rummagene.com/

Labelled down (1215):
ATRX EIF3B SLC29A2 UGT2B28 PSG3 AKIRIN1 ITFG2 ETNK1 RAB12 PCGF6 TMEM74 GCLM RNF44 H6PD CREM SSR1 PPP6R2 IL6ST SUSD1 ERO1B SLC24A1 IDH1 CDC42EP5 POU2F1 NRG4
TRIM24 LRRC8B AFF4 FKBP14 OSGIN2 COQ2 PPP2R2A PGM3 GLCE TMEM209 CLIC4 SERPINA3 SLC45A3 PPP1R16A DVL1P1 DBT SLC35G1 ZNF512B PLG NRDC F11R SERTAD2 MKRN2 GCFC2 ACSL4
PLA2G7 IL1RN RPRD2 NCOA6 ADAM23 SHANK2 GRAMD4 LEPR DNAJC5 DCHS1 HLF TBC1D12 GJB2 PLA2G12A AMDHD1 ABCC3 GDF11 SUV39H2 DENND11 SLC18A2 ACSL3 BLTP3A DHRS7B AGXT PDXDC1
FOXN2 MYH9 TENT2 ABAT NFE2L3 PEX5 EMC1 NT5E DDAH1 SEMA4G PSD3 TECPR2 FAM53A EDRF1 DCAF7 DOCK9 TWF1 ZNF595 BCL2L13 SDC2 MET TCF7L2 HP1BP3 GTF2E2 GID4
SLC51B LMBR1L STX16 PITPNC1 EVI5 MARF1 PDK1 GGCX FRYL KDM5B EIF3C WDR11 RAB30 NCOA3 OSTF1 BTBD8 EPB41L5 PGC GKAP1 NAT8 UGT2B7 ALDH8A1 CNTNAP4 TM2D1 ZXDC
INTS6 RBM14-RBM4 BPHL RP2 PCDH20 ATPAF2 ZNF708 BICC1 PLEKHA1 PSME4 AQP4 PPARA OGFOD3 DERL2 PCTP FST PCDHB3 APPL1 TRIB2 CPE SERINC5 DUSP5 CDKN1C SH3PXD2A CNTNAP2
AGA THBS4 F2 CLMN ZNF117 ZNF726 SERPINA1 GNS MAN2A1 CCL20 MPZL2 MGST1 SETD5 MDM4 CSTA MYO1B RAB40A CYP39A1 CNOT6L CFAP97 POFUT3 CHMP6 UGT2B15 UGP2 KMT5B
PCOLCE2 PKD2L1 PCDHB16 TMEM41A ZBTB35 SCOC ABHD15 TMED10 PRNP ERLEC1 HTT MAL2 VTI1A TMEM33 CLYBL CERS6 EDEM3 FNIP2 PDS5A RBMX CHPF2 SEL1L DDI2 TCF4 VASH2
SGMS1 NFIX DCUN1D1 UNKL ERLIN1 TRIM13 BLTP3B IPCEF1 PAK2 GSPT1 TM4SF4 KATNBL1 NKTR CBX5 MGLL ATF7 CD302 RIC1 YPEL3 ATP7A ITGAL ZCCHC2 ZNF286B RAB3A BCAT2
C3 LIPH TACC1 LHFPL2 HINT1 ATE1 JRK WDR33 IQGAP2 ZNF839 PHTF2 CSDE1 EPCAM HMGA2 SNX19 DNAJC3 DVL1 MCL1 TDRD6 DSTYK ABI1 HERC4 NF2 ZNF106 SERPING1
DNAJC13 FAM20C LRPAP1 RBM41 VAMP4 MECOM ERGIC2 PROX1 MTDH SLC5A12 GTPBP4 DCAF6 AVPI1 NTS SLC22A10 CCDC186 PEAK1 FANCA PIGZ TNRC6C CHCHD10 GAA FBXO33 ZNF25 SLC39A6
GRTP1 NASP INIP AGO4 RFLNB ST3GAL1 N4BP2L1 LRP5 MYCBP2 RASGRP2 RDH10 DPY30 RABGAP1L LEPROT ACOX1 ACAA1 ACBD3 SYNE3 DMAC2L MACF1 SLFN13 ADAM10 SCN2A SIRPA SELENOT
FBLN7 NCK2 ELK4 NCOA2 DAAM2 CD8B2 AKR1C4 SLC6A6 SPTLC3 RNF144A IGHMBP2 LMAN1 PHTF1 MAPK8 JAML ASPM FOXP2 DCAF10 GM2A ATP2A2 GULP1 NUP58 CRISP3 SEC24A TF
YIPF4 USP13 MEP1A BLTP1 ITCH SLC22A9 CEACAM6 ZFYVE21 KDELR3 MAP2K4 ZNF655 CAVIN2 SLC25A10 MED13 NAA25 NKD2 PGPEP1 CHML NEMP1 MORC3 USP6NL PPP2R3A CHD9 SPTLC2 DNAJC30
UBE2W GFM2 FAM117B MTSS2 SOCS5 PSAT1 CARHSP1 ANKRA2 SLC10A4 IGF1R SERINC3 MOAP1 MECR SLC37A3 HPR NR1D2 SCAMP1 INPP4A SLC12A8 ASPH A1BG RFFL QSER1 MAGT1 CNOT7
PRKAR1B TNFSF4 HCAR2 PIGN CMSS1 NFATC2IP STRBP GIGYF2 MRS2 CLN8 PCDH17 DOK6 ATXN3 CCNG2 GPX2 CYB5R1 AKR1C3 TSPAN14 PSG1 SLC22A15 PLEKHB2 PSEN2 NSMAF PTPRK SERPINC1
UBE2Z GATA4 KLHL24 RASD1 SORT1 MED29 CTAGE1 HM13 LPP CDC27 FHL3 POLQ FMR1 PLS1 ITGA2 CTAGE9 PTPRM ARHGDIA MPPED2 SLC6A11 FANCB FBXL20 SZT2 PSG4 ASL
NEK7 FN1 ZKSCAN1 MAP6D1 HERC3 EIF2A ASGR1 CYP2E1 SPINK4 CNEP1R1 TFPI YOD1 HJV ELL2 APOA1 LONP2 NFYA DOCK4 WDR26 RBM6 HYCC2 ACSM2B RCN2 ISCA1 AOPEP
PXMP4 ZNF770 SLC36A4 ZBTB7B FAR2 TUBGCP3 EML4 TM4SF5 TSPAN8 CCNE2 EIF4A1 GPR180 COX20 SRPRA NSF RBM14 HOOK1 INSIG1 ASH1L RBP4 CENPC CGNL1 FARP1 ACADSB KBTBD8
MAN1A1 EIF4E ARHGEF7 UGT2B17 DLK1 SLC41A3 CD14 MST1 FANCI PCGF5 ENPP3 DST HGD HP DRC9 ZBTB40 LOX UBFD1 RAB40B UGT2B10 SLC38A1 EVA1A ACOT12 TMEM176B TEF
ARHGAP35 NDUFV3 CDCA7 RRN3 PLEKHB1 ICAM1 GDPD5 UGT2B11 PSG7 CTBS GHR HGSNAT HSPD1 TENT4B HSDL2 MIA2 NQO1 SYNE2 GLCCI1 KIAA1549 NFIA USP38 APOB NAB1 HIPK1
RAB3IP STIM2 TST KRT23 TECPR1 COMMD10 IL1R1 REV3L KLHL8 TMEM178A RAB23 RPLP2 EVL SVIP ZFHX3 TMED2 ZNF618 CIC STIP1 XIAP DLC1 CTAGE4 EMB MT1X CPTP
CYP2C18 VPS54 JAM3 KLF15 PREB SURF4 SSH1 CHSY3 GAS2L3 CAPN1 RNF4 GMDS EIF3M NPHP3 DENND1B RUNDC3B TBC1D30 KAT2B HBS1L SSTR2 PSG6 SYNC AHR H1-1 NBR1
AP1G1 NFAT5 CHCHD7 NFYC HIPK2 PER2 TMTC4 HADH SGPL1 FBN1 ZNF732 CHD2 NDUFB2 MDM2 SELENOP LSM11 ARG1 ARFGEF1 TNKS2 UBXN4 ITGA6 RAB3C EXOC5 RPS6KB1 FH
GOLT1A NPAS2 SDCCAG8 AP4E1 COPA CEACAM7 SLC25A16 SEC61A1 MTF2 TSPAN12 MTM1 CDCA7L SLC13A5 ANKIB1 USP33 NUP160 AGAP1 PPIA CYLD SSBP1 PDE8A TENT5C TTC3 AKR1C2 LRRC2
ERBB3 THOC2 WDR4 SHD TAF15 CYP3A5 FAM184A CPNE3 CYP2C9 FOXN3 ANP32E CA5A MTRR RAB40AL STX17 KNG1 TOB1 SBNO1 RAB11B HAMP RBPMS2 CTAGE6 MTHFD2 ZSWIM7 CCDC18
DYNLT5 NUDT3 MBTD1 WAC AMIGO1 PRKAR2B ASPNAT ITPR1 ZC3HAV1L CDK12 SGSM3 ITM2B CBR4 USP36 IL17D TPD52L1 LZIC ZBTB42 ZNF490 ARFGEF2 PIP5K1C TMC6 CCDC150 BAK1 MYO1D
CYB5R5 BAHCC1 AFAP1 USP45 CTAGE15 SERPIND1 MGAT4A CD8B RSBN1 SP1 CD109 CDK16 ANKRD44 GPC3 CYP3A43 TMED5 SYNCRIP SLC22A25 FGL1 NAGA COL9A3 ENPP4 SKI LRG1 LYPLA1
CCDC88C HCAR3 LAMC1 FAM241A AP1AR SNRPA1 APOH ME1 GPR137C AKR1C1 ACSS3 NR1H4 CCR6 NR0B2 SAA4 GAMT ST6GAL1 BLOC1S6 CEACAM5 ZYG11B TDG SPON2 DSEL SLC35D1 TXNIP
PIAS2 NDUFAF1 FNDC3B COBLL1 PRKACA ZNF652 NHLRC2 HEATR3 ZNF638 EFNB2 SLCO1B3 HIPK3 DBNL UGGT2 NIPAL3 ZNF791 PPP3CB RNF24 RNF38 UGGT1 GLS SLC26A3 ALDH6A1 AGR2 DAP
PANX3 EIF2AK4 SRRM2 EIF4G3 MAP4K5 DOP1A FAM120A MMD NDUFB6 MST1L ABCB4 FLT1 LIN54 METTL21A CNST ZNF90 SERPINE1 HELLS SPRY1 ARIH2 LPGAT1 GCDH VIL1 CBL TBC1D5
BIRC8 RAB14 SLC16A10 SLC25A32 FERMT1 TRIM44 TMOD2 ZHX2 LYST ANKRD10 NEFH PARD6G GALNT7 MOCS1 ATP2B2 DET1 FHIP2A PIK3R3 IBA57 SLCO1B1 PC SLC25A3 ITGA5 CHST7 ITGB1
CXCL5 PCCB ANAPC5 SKIDA1 FETUB DNAJB12 PPCS FBXW7 TAF5L CPB2 RGCC FAM8A1 SLC6A14 CP TDO2 TFDP2 MPP7 MAP2K6 CXCL6 EDEM1 DKK3 MTARC1 IBTK SPHK1 ITPRID2
CCNC PKIB TAFA4 MRE11 VPS8 MBNL1 SRSF4 SYNJ1 MGMT SMG1 SLFN11 MRPL19 TLE1 CHID1 SLCO1B7 EIF3CL GAL RAB43 ARG2 OTUD3 SKIC8 XPR1 BRI3BP MINAR1 LYZ
XRCC5 KDELR2 SLC4A7 RANBP9 SNX10 PALM2AKAP2 TMEM45B PCGF3 STEAP3 ACSM2A PUS7L FNDC3A SKIC3 SLC9A7 PSG9 GC P4HB GNAS SLC16A7 RALGAPA1 EIF5A2 ZFAND6 MMP16 SOX9 DUS2
PAX6 LATS1 VIRMA LMBRD1 EIF3J ZNF728 SLC25A45 MASP1 SERPINA7 TMEM143 XYLT2 PRKAA1 F5 BAIAP2L1 LMF1 SOD2 LNPK SRPRB LAMP2 ABLIM3 GXYLT1 RWDD1 ZNF24 SLC27A2 PTPN11
GLUD1 FKBP7 KLHDC10 HEPACAM2 MORF4L2 SNX8 HNRNPLL NPTX2 TMEM87A CTSE USP28 WASL SCD UGT2B4 GRK4 TANK CEACAM1 NAT8B VPS50 ATRN TSLIG1 SLC30A7 TUT7 KLHL14 TXNRD3
MSI2 UBIAD1 GATM DENND4A NRXN3 SF1 SUB1 TM4SF1 B3GNT5 CILK1 COCH CREBBP N4BP2L2 MFN1 NECAP1 CD38 SPRYD4 ZDHHC5 PHF3 SPTBN1 CCDC82 CYP2C19 ESPN MYO5C FRMD4A
SAMD4B TXNL1 MBP PRRC2B GTF2H1 KDM4B G3BP1 BSDC1 AGPS SERAC1 GOLGA3 DPY19L4 TCFL5 PDGFD KIF5B MIA3 ZNF716 GREB1 SIKE1 SPATS2L ANAPC13 PTAR1 ZNF880 N4BP2 CUX1
A1CF TMEM176A SLC7A11 NR4A2 ZNF277 GLYR1 NHLRC3 PABIR1 MSI1 PCSK6 ERMP1 PIKFYVE HUS1 PSG8 PCMTD1 LUC7L IREB2 ZNF451 SZRD1 KALRN CXCL16 ZNF275 EGR1 MOCS2 SREK1IP1
CNIH1 NPEPL1 UQCRB PECR ALS2 CREB5 PDK3 TRAF3 SLC2A1 STAU2 VPS36 SLC23A2 ERCC8 EZH1 ZNF718 ASGR2 CSF3R HDAC11 TRMT44 TRAPPC11 UBE2E2 RNASEH1 SUPT20H SMARCA1 TBL1XR1
SFXN5 RALGAPA2 THADA HELB DPH6 RNF141 SAR1A LFNG HSD17B2 ASS1 YIPF5 CAT HOXD1 ABHD18 JMY EIF4E3 KLHL5 TRIP13 PLIN5 GTF3C2 CLU MARVELD3 ENTPD5 AHSG ATP10D
NAMPT ERBIN PMM2 SOWAHA TMEM154 CDS1 PLPPR5 MMP19 HNRNPM ITSN2 ARFGEF3 PCBP2 ZBTB10 INTS15 GDF15 RNASET2 SNAP23 TENM2 MT2A LAPTM4B GLUD2 GNAQ VWCE NUP43 ANKRD46
SOCS1 AARS1 NIPBL ESRRG SGPP1 RBM47 PPID NEO1 HECTD1 TMEM97 PLD1 NF1 RBBP4 FBXO21 NIPAL2 MSS51 TUB RAD21 LACTB CCT6A TBC1D8B SMIM7 GK5 KCNE5 RPS27L
WWP2 CTAGE8 ESYT3 GLUL UBE2G2 USP47 IGFBP1 ATP8A1 SFXN1 TMF1 GOLGA4 OSBPL8 NUCB2 ZCCHC7 FUCA1 CALCOCO1 CGA MKI67 SERINC2 DPYD SLC67A2 ARMC1 TRA2A COQ8A SLC2A13
SLC46A1 IRGQ NATD1 UPB1 ZNF496 SMAD5 RAB8B EIF4EBP1 CCNF SLC45A4 USP34 AFMID VPS13A TMEM192 ARMH3 RRN3P2 ZMYM6 MED19 AGFG2 KIZ CACNB2 AADAC DNAJB9 DGKZ CBX3
FXR1 SRSF1 PWWP2A ATXN7 USP31 CCNJL POLK ZNRF1 MAP1B CEP41 ETV5 MYO5A ZNF286A ADCY9 GABRA2 RRBP1 SARDH ZNRF2 SUN1 ANKFY1 PELI1 HAL LGSN GATA2 FBXO25
DUSP10 POU2AF1 CXADR BMAL2 LIG3 ABLIM2 CTSC NID1 RYK TRAPPC10 MESD ACOX2 STK4 MANEA YME1L1 VWA1 ARL4D TUBGCP4 CTNNBIP1 PAPSS2 TIMP2 WIPI1 ALG13 SMC1A TENT5A
EYA4 SH3D19 DPP4 ARF1 NMT2 MCC PDXDC2P MBNL3 DCTD MPP1 FCHO2 CLDN11 CD2AP TNFSF10 FKBP3

Study: PMC5702611
